Organism: Homo sapiens
Source: GenCC gene-disease validity submissions

Genes (1):
- FREM1 (FRAS1 related extracellular matrix 1): limited (autosomal dominant, Ambry Genetics); limited (autosomal dominant, Labcorp Genetics (formerly Invitae)) PMID:21507892 PMID:21931569; strong (autosomal dominant, PanelApp Australia) PMID:19732862 PMID:20301721

Disease: trigonocephaly 2
Identifier: MONDO:0013774
